Organism: Homo sapiens
Source: Harmonizome dataset Pathway Commons Protein-Protein Interactions
Set type: interacting protein
Association: protein-protein associations from low-throughput or high-throughput protein-protein interaction data
Measurement: association by data aggregation

Genes (33):
SRSF1 CREBBP GRB2 CCNE1 YBX1 DRAP1 EP300 C1QBP UBC CNTN2 CEBPZ SP1 TP73 SUB1 ELF1 KAT2B CIITA MAOB LYN HDAC1 NFYC TBP NFYA TAF6 YBX3
HMGA1 TP53 TAF12 CCNA2 SMYD3 MYC CDK2 TAF11

Gene list: NFYB
nuclear transcription factor Y, beta. The protein encoded by this gene is one subunit of a trimeric complex, forming a highly conserved transcription factor that binds with high specificity to CCAAT motifs in the promoter regions in a variety of genes. This gene product, subunit B, forms a tight dimer with the C subunit, a prerequisite for subunit A association. The resulting trimer binds to DNA with high specificity and affinity. Subunits B and C each contain a histone-like motif. Observation of the histone nature of these subunits is supported by two types of evidence; protein sequence alignments and experiments with mutants. [provided by RefSeq, Jul 2008] (NCBI Entrez Gene Database, 4801)
Link: http://www.ncbi.nlm.nih.gov/gene/4801
